# MET (MET proto-oncogene, receptor tyrosine kinase)

Organism: Homo sapiens
Source: KEA3, prePPI library
Content: binding partners predicted by PrePPI

Interacting proteins (268):
STAT3 TEC PTPRK SPSB1 SLITRK3 SHD RIPK1 GGA3 SPSB3 FLT1 ABL2 MAP3K7 CBLC KIT PTPRG HGF GRB10 LYN SHC3 CAMTA2 EPHA8 MAPK6 TLR4 AXL SHC4
YES1 SPSB4 PCBP1 FAS PIK3R2 EPHA3 FBXO6 PRKCD EPHB1 NCK2 PLCG2 RANBP10 PDGFRA PIK3R1 JAK1 PIK3R3 NCK1 MERTK NTRK3 GNG12 ALK SOCS3 LRRC8C SYK BAG1
DAPK3 CNR1 PTPN1 CDH1 CD44 FLT4 GRK2 TGFBR2 SNX2 SOCS5 FGFR2 CD8A TIE1 PTK6 BTK PRKCZ PLS3 CBL CSNK1A1 FER EPHB4 ITK ABL1 HSPA4 CDK4
SH2D2A MAPK14 YWHAB PKHD1 RET STK3 SH3BP2 PRKACA LRIG1 NTRK2 CEACAM21 PRKD3 SPSB2 CASP3 PRKACB ANKK1 CTNNB1 RAF1 FGR MET LCK HGS TXK TNS2 PLCG1
MYO1E ROS1 INSRR SRC EPHA10 SH2B2 FGFR4 YWHAE VAV2 HGFAC MAP2K3 PTPN12 SMC1A LRRC23 EPHA6 POMK MST1R FRK APP PPP1R7 CSF1R CSNK2A2 PDGFRB SLK FLT3
LRCH1 SH2D1B SMAD3 KDM6B SIK2 EPHA1 MAP3K20 GUCY2D CSNK1E EIF2AK3 CEP97 ROCK2 ZAP70 PTPRC ITGB4 YWHAG IRAK3 CTTN AKT1 DCN PTPN3 CSK STAP1 MPZL1 PTPRJ
BCAR3 MATK EPHA4 PLXNB1 TNS4 PTK2 NFKB1 BLK RYK STUB1 LRRC8A PRKCA SRPK2 EPHB3 DNAJA3 SRMS TNS1 SFN GAB1 SOCS7 AURKA FYN SOS1 STK38 RIPK2
ERBIN NTRK1 RPS6KA3 SH2D1A DDR1 FLRT2 EGFR PTPRO INPP5D HSH2D PILRB LRRC49 KDR HSP90AA1 GAB2 LRRC39 EPHA7 VAV1 INPPL1 PTPRB ERBB4 PTPN11 TNK2 TNS3 SHC1
SH2B3 IRAK1 PCBD2 PLXNB3 RELA GRB2 INSR JAK2 SNAPIN MUC20 PRKCI SLA2 ERBB3 CD8B JAK3 IGF1R TEK CRK SOCS2 PRKAA1 EPHB2 SOCS6 SH2D3C ILK GRB7
GSK3B HCK FES TGFBR1 YWHAZ FGFR3 SOCS1 PLXNB2 CDK6 PASK EPHA2 STYK1 SH3KBP1 ROR2 FN1 ERBB2 ACVR1 BMPR2 DDR2 LGALS9 EPHB6 CSNK2A1 PLK2 CDK2 RASA1
MAP3K2 SHB MUSK SHC2 CD4 EPHA5 STAT1 RANBP9 ROR1 FGFR1 TRIM28 EPS8 AKT2 BRAF PTK2B VAV3 GLMN GRB14
